Compound: bay 11-7082
Species: Homo sapiens
Database: DSigDB
Evidence: PubChem bioassay activity

Targets (13):
- DRD1 (dopamine receptor D1): Potency 12.5893 uM
- CBX1 (chromobox 1): Potency 39.8107 uM
- EHMT2 (euchromatic histone lysine methyltransferase 2): Potency 1.122 uM; Potency 1.5849 uM
- TDP1 (tyrosyl-DNA phosphodiesterase 1): Potency 0.6513 uM; Potency 1.2995 uM
- VDR (vitamin D receptor): Potency 3.1623 uM; Potency 5.6234 uM; Potency 11.2202 uM
- ATAD5 (ATPase family AAA domain containing 5): Potency 20.5878 uM
- KAT2A (lysine acetyltransferase 2A): Potency 22.3872 uM
- STK33 (serine/threonine kinase 33)
- ALDH1A1 (aldehyde dehydrogenase 1 family member A1): Potency 0.0562 uM; Potency 0.0631 uM
- RGS4 (regulator of G protein signaling 4): Potency 5.9728 uM
- ATXN2 (ataxin 2): Potency 10.0 uM
- MITF (melanocyte inducing transcription factor)
- GLS (glutaminase): Potency 12.5893 uM
